# GO0071320 cellular response to camp

Organism: Rattus norvegicus
Source: miEAA, miRWalk GO mature

microRNAs (4):
- rno-miR-214-3p
- rno-miR-25-3p
- rno-miR-1-3p
- rno-miR-92b-3p
